Organism: Homo sapiens
Source: DisGeNET, all sources
Class: Diagnostic Procedure

Score 0.1 to 0.3 (54):
- AMPD3 (adenosine monophosphate deaminase 3)
- ATP2B1 (ATPase plasma membrane Ca2+ transporting 1)
- CACNB2 (calcium voltage-gated channel auxiliary subunit beta 2)
- CLCN6 (Cl-/H+ antiporter 6)
- CSK (C-terminal Src kinase)
- CYP17A1 (cytochrome P450 family 17 subfamily A member 1)
- MECOM (MDS1 and EVI1 complex locus)
- EVX1 (even-skipped homeobox 1)
- FES (FES proto-oncogene, tyrosine kinase)
- GUCY1A1 (guanylate cyclase 1 soluble subunit alpha 1)
- HFE (homeostatic iron regulator)
- HOXC4 (homeobox C4)
- KCNK3 (potassium two pore domain channel subfamily K member 3)
- KCNQ1 (potassium voltage-gated channel subfamily Q member 1)
- LSP1 (lymphocyte specific protein 1)
- MOV10 (Mov10 RNA helicase)
- MSRA (methionine sulfoxide reductase A)
- MTHFR (methylenetetrahydrofolate reductase)
- NEDD8 (NEDD8 ubiquitin like modifier)
- NPR3 (natriuretic peptide receptor 3)
- FURIN (furin, paired basic amino acid cleaving enzyme)
- ATXN2 (ataxin 2)
- SIPA1 (signal-induced proliferation-associated 1)
- BAG6 (BAG cochaperone 6)
- COX5A (cytochrome c oxidase subunit 5A)
- SLC4A7 (solute carrier family 4 member 7)
- GOSR2 (golgi SNAP receptor complex member 2)
- SH2B3 (SH2B adaptor protein 3)
- PIBF1 (progesterone immunomodulatory binding factor 1)
- KCNQ1OT1 (KCNQ1 opposite strand/antisense transcript 1)
- ZNF652 (zinc finger protein 652)
- PLCE1 (phospholipase C epsilon 1)
- ARL15 (ARF like GTPase 15)
- CNNM2 (cyclin and CBS domain divalent metal cation transport mediator 2)
- CASZ1 (castor zinc finger 1)
- ULK4 (unc-51 like kinase 4)
- SOX6 (SRY-box transcription factor 6)
- PLEKHG1 (pleckstrin homology and RhoGEF domain containing G1)
- SLC39A8 (solute carrier family 39 member 8)
- ARSJ (arylsulfatase family member J)
- LMAN1L (lectin, mannose binding 1 like)
- FAM167A (family with sequence similarity 167 member A)
- FOXP2 (forkhead box P2)
- TTYH2 (tweety family member 2)
- RP1L1 (RP1 like 1)
- PLCD3 (phospholipase C delta 3)
- ZNF831 (zinc finger protein 831)
- ARHGAP42 (Rho GTPase activating protein 42)
- PLEKHA7 (pleckstrin homology domain containing A7)
- CABCOCO1 (ciliary associated calcium binding coiled-coil 1)
- CCDC141 (coiled-coil domain containing 141)
- XKR6 (XK related 6)
- NEDD8-MDP1 (NEDD8-MDP1 readthrough)
- LINC02227 (long independently transcribed non-coding RNA 2227)

Disease: Systolic blood pressure measurement
UMLS: C1306620
